Organism: Homo sapiens
Source: Enrichr library lncHUB lncRNA Co-Expression
Set type: genes whose expression correlates most with the named gene across public RNA-seq samples
Resource: https://amp.pharm.mssm.edu/lnchub/

Genes (100):
OTUD6A, STK35, MSH2, NANOGP8, KPNA4, RAD51, TDG, TAF1B, TIMELESS, ARID3B, IGF2BP1, TUBA1C, AEBP2, XPO1, ADAM17, HROB, NECTIN1, ZNF716, ZFP42, TET1, SENP2, ESPL1, RCC2, WDR53, HJURP,
RNASEH1, TICRR, MSH6, POU5F1, NOP2, LIN28B, USP39, FBXO45, MAGEA9B, POU6F2, DDX47, VRTN, PIF1, CCNB2, USP28, CHEK2, EIF4G1, DLGAP5, WDHD1, GJB7, REEP4, CDCA4, LSG1, MASTL, BRDT,
UBAP2, ZWILCH, ZNF723, TTK, KPNA2, ACTL6A, PEDS1, MYBL2, RAD51AP1, XXYLT1, GTF3C2, ERCC6L, CCT4, ZAN, ORC1, PRIM1, UMPS, HELLS, CNGB3, KHDC3L, IGF2BP3, MAGEA9, RFWD3, PERP, NLRP9,
PSMD2, SALL4, TROAP, DDIAS, CENPA, C19orf85, CIP2A, PHC1, SOX15, CEBPZ, HIC2, NCAPH, C12orf56, KLRG2, ZNF492, ORC6, OIP5, FANCE, WDR62, PNO1, PNPT1, CDCA3, TBCCD1, PDCD10, ZBTB39

Gene set: LINC02527
